telomeric repeat-containing RNA binding
Homo sapiens, Gene Ontology annotations

Binding to long non-coding RNA molecules transcribed from subtelomeric regions in most eukaryotes. Telomeric repeat-containing RNA (TERRA) molecules consist of subtelomeric-derived sequences and G-rich telomeric repeats.

Identifier: GO:0061752
Synonyms: TERRA binding
Parent terms: is a RNA binding
Aspect: molecular function
Evidence codes: IDA direct assay

Genes annotated directly (3):
- HNRNPA1 (heterogeneous nuclear ribonucleoprotein A1): enables, IDA (has input telomeric repeat-containing RNA) PMID:23935072; IDA (has input telomeric repeat-containing RNA) PMID:24529708
- KDM1A (lysine demethylase 1A): enables, IDA (has input telomeric repeat-containing RNA) PMID:24529708
- TRIR (telomerase RNA component interacting RNase): enables, IDA PMID:37843976
